phosphoenolpyruvate transmembrane import into Golgi lumen
Candida albicans SC5314, Gene Ontology annotations

The directed movement of phosphoenolpyruvate into the Golgi lumen across the Golgi membrane.

Identifier: GO:1990536
Parent terms: is a phosphoenolpyruvate transmembrane transport
Aspect: biological process
Evidence codes: IEA electronic annotation

Genes annotated directly (1):
- SLY41 (Sly41p): acts upstream of or within, IEA
